# STUB1

Organism: Homo sapiens
Source: miEAA, miRTarBase mature

microRNAs (4):
hsa-miR-1178-3p hsa-miR-21-5p hsa-miR-26b-5p hsa-miR-30a-5p
